Gene list: PMC4496176-oncotarget-06-8687-s003.xls-breast Down-Regulated-05140 Leishmaniasis 20
Species: Homo sapiens
Database: Enrichr library Rummagene signatures
Study: PMC4496176
Set type: gene sets mined from supplementary tables of open-access papers
Resource: https://rummagene.com/

Labelled down (11):
- ETS2 (ETS proto-oncogene 2, transcription factor)
- NFE2 (nuclear factor, erythroid 2)
- JUN (Jun proto-oncogene, AP-1 transcription factor subunit)
- ELF1 (E74 like ETS transcription factor 1)
- CREB1 (cAMP responsive element binding protein 1)
- PEBP1 (phosphatidylethanolamine binding protein 1)
- ETS1 (ETS proto-oncogene 1, transcription factor)
- IKZF1 (IKAROS family zinc finger 1)
- DR1 (down-regulator of transcription 1)
- CCDC6 (coiled-coil domain containing 6)
- BACH1 (BTB domain and CNC homolog 1)
